secondary active transmembrane transporter activity (GO:0015291)
Caenorhabditis elegans, WormEnrichr library Coexpression Predicted GO Molecular Function 2018

Set type: genes predicted for the term from their co-expression with genes already linked to it

Genes (75):
- abt-2 (ABC transporter domain-containing protein)
- ace-2 (Carboxylic ester hydrolase)
- ads-1 (Alkyldihydroxyacetonephosphate synthase)
- aqp-7 (Aquaporin-9)
- B0303.11 (Solute carrier family 12 protein B0303.11)
- bar-1 (Beta-catenin/armadillo-related protein 1)
- best-24 (Bestrophin homolog 24)
- C14H10.3 (Pyridoxal-dependent decarboxylase domain-containing protein 1)
- C18B2.5 (G domain-containing protein)
- C38H2.2 (Glycoprotein-N-acetylgalactosamine 3-beta-galactosyltransferase 1)
- ccch-1 (C3H1-type domain-containing protein)
- cest-26 (Carboxylic ester hydrolase)
- cpna-1 (Copine family protein 1)
- cpz-2 (cathepsin X)
- csq-1 (Calsequestrin)
- cyp-33C7 (CYtochrome P450 family)
- dlk-1 (Mitogen-activated protein kinase kinase kinase dlk-1)
- egl-15 (Myoblast growth factor receptor egl-15;receptor protein-tyrosine kinase)
- eppl-1 (Ethanolamine-phosphate phospho-lyase homolog 1)
- exc-15 (NADP-dependent oxidoreductase domain-containing protein)
- F35C8.5 (Cholesterol 25-hydroxylase-like protein)
- F54D1.6 (uncharacterized protein)
- fard-1 (Fatty acyl-CoA reductase)
- fshr-1 (G-protein coupled receptors family 1 profile domain-containing protein)
- fut-1 (Alpha-(1,3)-fucosyltransferase fut-1)
- gba-1 (Putative glucosylceramidase 1)
- gcp-2.1 (Glutamate carboxypeptidase 2 homolog)
- gldc-1 (Glycine cleavage system P protein)
- glna-1 (glutaminase)
- glt-1 (Excitatory amino acid transporter)
- got-1.2 (Aspartate aminotransferase, cytoplasmic)
- haf-4 (ABC-type antigen peptide transporter)
- haf-9 (ABC-type antigen peptide transporter)
- hmit-1.3 (Proton myo-inositol cotransporter hmit-1.3)
- inx-16 (Innexin-16)
- ipgm-1 (2,3-bisphosphoglycerate-independent phosphoglycerate mutase)
- itr-1 (Inositol 1,4,5-trisphosphate receptor itr-1)
- kcc-1 (K+/Cl-Cotransporter;Solute carrier family 12 member 6)
- kcc-2 (K+/Cl-Cotransporter)
- klp-4 (Kinesin motor domain-containing protein)
- lev-11 (Levamisole resistant protein 11;Tropomyosin;Tropomyosin isoforms a/b/d/f;Tropomyosin isoforms c/e)
- mca-2 (Calcium-transporting ATPase)
- mct-4 (MFS domain-containing protein;Major facilitator superfamily (MFS) profile domain-containing protein)
- mop-25.1 (Mo25 family protein)
- mrp-1 (ABC-type glutathione-S-conjugate transporter)
- nhx-8 (Sodium/hydrogen exchanger)
- nkb-3 (Sodium/potassium-transporting ATPase subunit beta;putative sodium/potassium-transporting ATPase subunit beta-3)
- pbo-4 (Na(+)/H(+) exchanger protein 7)
- pcp-1 (Putative serine protease pcp-1)
- pcp-3 (Peptidase S28)
- pept-3 (Peptide transporter 3)
- pgp-11 (P-GlycoProtein related)
- pgp-3 (Multidrug resistance protein pgp-3)
- pmt-1 (Phosphoethanolamine N-methyltransferase 1)
- ppm-2 (putative protein phosphatase 2C T23F11.1)
- prdh-1 (Proline dehydrogenase 1, mitochondrial)
- R07E3.1 (Papain family cysteine protease;Pept_C1 domain-containing protein)
- saeg-1 (Suppressor of activated egl-4 protein 1)
- sma-10 (Leucine-rich repeats and immunoglobulin-like domains protein sma-10)
- sma-5 (Mitogen-activated protein kinase sma-5;Protein kinase domain-containing protein)
- soc-2 (Leucine-rich repeat protein soc-2)
- swt-1 (Sugar transporter SWEET1)
- tat-2 (Phospholipid-transporting ATPase)
- tax-6 (Serine/threonine-protein phosphatase 2B catalytic subunit)
- tdo-2 (Tryptophan 2,3-dioxygenase)
- tps-1 (Alpha,alpha-trehalose-phosphate synthase)
- trak-1 (HAP1 N-terminal domain-containing protein)
- vglu-2 (Major facilitator superfamily (MFS) profile domain-containing protein)
- vha-5 (V-type proton ATPase 116 kDa subunit a 2)
- vha-6 (V-type proton ATPase 116 kDa subunit a 3)
- Y32F6A.4 (Amino acid transporter transmembrane domain-containing protein)
- Y47G6A.5 (Tyrosine-protein kinase)
- Y92H12A.2 (E3 ubiquitin-protein ligase;HECT-type E3 ubiquitin transferase)
- zipt-13 (Zrt (ZRT), Irt- (IRT-) like Protein Transporter)
- zipt-2.1 (Zinc transporter ZIP3)
